# histone H2AT120 kinase activity

Organism: Gallus gallus
Source: Gene Ontology annotations
Aspect: molecular function
Evidence codes: IBA biological aspect of ancestor; IEA electronic annotation

Catalysis of the reaction: histone H2A-threonine (position 120) + ATP = histone H2A-phosphothreonine (position 120) + ADP. This reaction is the addition of a phosphate group to the threonine residue at position 120 of histone H2A.

Genes annotated directly (1):
- DCAF1 (DDB1 and CUL4 associated factor 1): enables, IBA; IEA

Identifier: GO:1990244
Synonyms: histone H2A-T120 kinase activity; histone H2AS120 kinase activity; histone kinase activity (H2A-T120 specific); histone threonine kinase activity (H2A-T120 specific)
Parent terms: is a protein serine/threonine kinase activity; is a histone H2A kinase activity
